# ELAVL3

Organism: Homo sapiens
Source: miEAA, NPInter mature

microRNAs (23):
hsa-miR-129-2-3p hsa-miR-1297 hsa-miR-1305 hsa-miR-130b-3p hsa-miR-2113 hsa-miR-2355-5p hsa-miR-26a-2-3p hsa-miR-26b-3p hsa-miR-30a-3p hsa-miR-30b-3p hsa-miR-30c-1-3p hsa-miR-30d-3p hsa-miR-30e-3p hsa-miR-335-3p hsa-miR-339-3p hsa-miR-4307 hsa-miR-4465 hsa-miR-511-5p hsa-miR-545-3p hsa-miR-548b-3p hsa-miR-581 hsa-miR-599 hsa-miR-631
